# T cell, Colon, Colon Cancer

Organism: Mus musculus
Source: CellMarker 2.0
Tissue: Colon
Condition: Colon Cancer

Marker genes (6):
- Cd3d (CD3 antigen, delta polypeptide): experiment (PMID 34417435)
- Cd3e (CD3 antigen, epsilon polypeptide): experiment (PMID 34417435)
- Cd3g (CD3 antigen, gamma polypeptide): experiment (PMID 34417435)
- Cd4 (CD4 antigen): experiment (PMID 34819374)
- GFP: experiment (PMID 34819374)
- Ptprc (protein tyrosine phosphatase receptor type C): experiment (PMID 34819374)

Cell Ontology: CL:0000084
Papers: BCL9 regulates CD226 and CD96 checkpoints in CD8 T cells to improve PD-1 response in cancer +. Signal transduction and targeted therapy 2021 (PMID 34417435) | Colon cancer cell acquire immune regulatory molecules from tumor-infiltrating lymphocytes by trogocytosis. Proceedings of the National Academy of Sciences of the United States of America 2021 (PMID 34819374)
